Organism: Homo sapiens
Source: miEAA, GO Annotations indirect mature

microRNAs (562):
hsa-miR-4716-3p, hsa-miR-6074, hsa-miR-3173-3p, hsa-miR-4284, hsa-miR-4751, hsa-miR-6883-5p, hsa-miR-3125, hsa-miR-4801, hsa-miR-5195-3p, hsa-miR-6852-3p, hsa-miR-3657, hsa-miR-6769b-3p, hsa-miR-4451, hsa-miR-519c-3p, hsa-miR-3201, hsa-miR-520a-3p, hsa-miR-4793-5p, hsa-miR-6131, hsa-miR-4524b-3p, hsa-miR-4294, hsa-miR-6873-3p, hsa-miR-6734-3p, hsa-miR-6718-5p, hsa-miR-3690, hsa-miR-7150,
hsa-miR-4529-5p, hsa-miR-1976, hsa-miR-324-5p, hsa-miR-5197-3p, hsa-miR-513a-3p, hsa-miR-92a-3p, hsa-miR-4669, hsa-miR-4659a-3p, hsa-miR-4800-5p, hsa-miR-615-3p, hsa-miR-3937, hsa-miR-3679-3p, hsa-miR-3936, hsa-miR-9-3p, hsa-miR-10a-5p, hsa-miR-4733-3p, hsa-miR-100-5p, hsa-miR-320a-3p, hsa-let-7a-2-3p, hsa-miR-6873-5p, hsa-miR-7106-5p, hsa-miR-491-5p, hsa-miR-3194-3p, hsa-miR-3124-3p, hsa-miR-1264,
hsa-miR-128-3p, hsa-miR-6776-5p, hsa-miR-520c-3p, hsa-miR-6720-5p, hsa-miR-4528, hsa-miR-6847-5p, hsa-miR-6501-3p, hsa-miR-7158-3p, hsa-miR-196a-5p, hsa-miR-4653-5p, hsa-miR-6859-5p, hsa-miR-5009-3p, hsa-miR-1-3p, hsa-miR-520e-3p, hsa-miR-371b-5p, hsa-miR-6733-5p, hsa-miR-6756-3p, hsa-miR-342-5p, hsa-miR-4692, hsa-miR-381-3p, hsa-miR-3126-5p, hsa-miR-588, hsa-miR-4670-3p, hsa-miR-1252-3p, hsa-miR-4747-5p,
hsa-miR-493-5p, hsa-miR-6088, hsa-miR-6722-5p, hsa-miR-545-5p, hsa-miR-548ab, hsa-miR-19b-3p, hsa-miR-3667-3p, hsa-miR-761, hsa-miR-362-3p, hsa-miR-6766-5p, hsa-miR-1301-5p, hsa-miR-941, hsa-miR-125b-2-3p, hsa-miR-3682-5p, hsa-miR-1825, hsa-miR-4727-3p, hsa-miR-892b, hsa-miR-3689a-3p, hsa-miR-4770, hsa-miR-3184-3p, hsa-miR-3155a, hsa-miR-548s, hsa-miR-485-5p, hsa-miR-4293, hsa-miR-759,
hsa-miR-6875-5p, hsa-miR-3130-3p, hsa-miR-4651, hsa-miR-6884-5p, hsa-miR-642a-3p, hsa-miR-3174, hsa-miR-6798-5p, hsa-miR-3605-5p, hsa-miR-3132, hsa-miR-99b-5p, hsa-miR-520f-5p, hsa-miR-218-5p, hsa-miR-607, hsa-miR-3671, hsa-miR-4490, hsa-miR-3909, hsa-miR-181a-5p, hsa-miR-16-5p, hsa-miR-767-5p, hsa-miR-4279, hsa-miR-495-3p, hsa-miR-5579-5p, hsa-miR-3916, hsa-miR-4736, hsa-miR-568,
hsa-miR-1262, hsa-miR-5583-3p, hsa-miR-616-5p, hsa-miR-4666a-3p, hsa-miR-520d-3p, hsa-miR-186-3p, hsa-miR-5690, hsa-miR-1909-3p, hsa-miR-877-3p, hsa-miR-6821-3p, hsa-miR-548at-5p, hsa-miR-4781-3p, hsa-miR-30c-2-3p, hsa-miR-7110-3p, hsa-miR-6739-5p, hsa-miR-7160-5p, hsa-let-7f-5p, hsa-miR-190a-3p, hsa-miR-5587-5p, hsa-miR-376b-3p, hsa-miR-24-3p, hsa-miR-671-5p, hsa-miR-4659b-5p, hsa-miR-6749-3p, hsa-miR-3153,
hsa-miR-4793-3p, hsa-miR-6785-5p, hsa-miR-30a-5p, hsa-miR-3652, hsa-miR-4789-5p, hsa-miR-324-3p, hsa-miR-1225-3p, hsa-miR-2110, hsa-miR-8065, hsa-miR-4701-5p, hsa-miR-6770-5p, hsa-miR-1277-5p, hsa-miR-602, hsa-miR-940, hsa-miR-6868-5p, hsa-miR-4303, hsa-miR-5588-3p, hsa-miR-6833-3p, hsa-miR-338-3p, hsa-miR-8071, hsa-miR-6878-3p, hsa-miR-5691, hsa-miR-4638-5p, hsa-miR-656-5p, hsa-miR-548ad-5p,
hsa-miR-125a-5p, hsa-miR-302d-3p, hsa-miR-6842-5p, hsa-miR-6867-5p, hsa-miR-205-5p, hsa-miR-660-3p, hsa-miR-218-1-3p, hsa-miR-6892-3p, hsa-miR-3960, hsa-miR-4723-3p, hsa-miR-23b-3p, hsa-miR-3915, hsa-miR-921, hsa-miR-6512-5p, hsa-miR-591, hsa-miR-335-5p, hsa-miR-5197-5p, hsa-miR-4435, hsa-miR-4639-3p, hsa-miR-548j-5p, hsa-miR-8082, hsa-miR-4428, hsa-miR-4254, hsa-miR-6512-3p, hsa-miR-302a-3p,
hsa-miR-6752-5p, hsa-miR-140-5p, hsa-miR-7113-3p, hsa-miR-548ap-5p, hsa-miR-30c-1-3p, hsa-miR-4510, hsa-miR-6760-5p, hsa-miR-939-3p, hsa-miR-6805-3p, hsa-miR-1307-3p, hsa-miR-548aq-5p, hsa-miR-548ay-5p, hsa-miR-4272, hsa-miR-6809-3p, hsa-miR-302e, hsa-miR-193b-3p, hsa-miR-5698, hsa-let-7b-5p, hsa-miR-548am-5p, hsa-miR-203b-5p, hsa-miR-6834-5p, hsa-miR-8072, hsa-miR-302c-5p, hsa-miR-323b-5p, hsa-miR-548av-5p,
hsa-miR-586, hsa-miR-129-1-3p, hsa-miR-423-5p, hsa-miR-1303, hsa-miR-559, hsa-miR-3619-5p, hsa-miR-3180-5p, hsa-miR-548as-3p, hsa-let-7a-5p, hsa-miR-3650, hsa-miR-455-3p, hsa-miR-93-3p, hsa-miR-221-5p, hsa-miR-711, hsa-miR-34b-3p, hsa-miR-18a-3p, hsa-miR-194-3p, hsa-miR-197-5p, hsa-miR-548ax, hsa-miR-3529-3p, hsa-miR-520b-3p, hsa-miR-4424, hsa-miR-6130, hsa-miR-141-3p, hsa-miR-25-3p,
hsa-miR-5701, hsa-miR-8073, hsa-miR-3606-3p, hsa-miR-6794-3p, hsa-miR-505-5p, hsa-miR-548l, hsa-miR-526b-5p, hsa-miR-3689d, hsa-miR-662, hsa-miR-4534, hsa-miR-548y, hsa-miR-548d-5p, hsa-miR-6800-3p, hsa-miR-1289, hsa-miR-548as-5p, hsa-miR-3127-3p, hsa-miR-4514, hsa-miR-5093, hsa-miR-17-5p, hsa-miR-552-5p, hsa-let-7b-3p, hsa-miR-7110-5p, hsa-miR-2355-5p, hsa-miR-1827, hsa-miR-6876-5p,
hsa-miR-4701-3p, hsa-miR-98-5p, hsa-miR-3143, hsa-miR-642b-3p, hsa-miR-548ak, hsa-miR-5693, hsa-miR-373-3p, hsa-miR-2113, hsa-miR-4252, hsa-miR-603, hsa-miR-1233-3p, hsa-miR-519b-3p, hsa-miR-6761-5p, hsa-miR-7977, hsa-miR-6808-5p, hsa-miR-6756-5p, hsa-miR-125b-5p, hsa-miR-4533, hsa-miR-371a-5p, hsa-miR-504-5p, hsa-miR-3190-5p, hsa-miR-6831-3p, hsa-miR-4467, hsa-miR-4762-3p, hsa-miR-3928-3p,
hsa-miR-29a-5p, hsa-miR-2276-3p, hsa-miR-543, hsa-miR-574-5p, hsa-miR-6890-3p, hsa-miR-302b-3p, hsa-miR-130b-5p, hsa-miR-651-3p, hsa-miR-640, hsa-miR-6845-3p, hsa-let-7c-5p, hsa-miR-7703, hsa-miR-4779, hsa-miR-4271, hsa-miR-877-5p, hsa-miR-6780a-3p, hsa-let-7a-3p, hsa-miR-4680-5p, hsa-miR-613, hsa-miR-4778-3p, hsa-miR-1224-5p, hsa-miR-6790-3p, hsa-miR-4422, hsa-miR-3907, hsa-miR-140-3p,
hsa-miR-197-3p, hsa-miR-196b-5p, hsa-miR-4476, hsa-miR-6792-3p, hsa-miR-5688, hsa-miR-6734-5p, hsa-miR-2276-5p, hsa-miR-99a-5p, hsa-miR-300, hsa-miR-548b-5p, hsa-miR-203b-3p, hsa-miR-494-5p, hsa-miR-4716-5p, hsa-miR-30b-3p, hsa-miR-3177-5p, hsa-miR-30c-5p, hsa-miR-6738-3p, hsa-miR-665, hsa-miR-3689b-3p, hsa-miR-4454, hsa-miR-93-5p, hsa-miR-8064, hsa-miR-4291, hsa-miR-129-2-3p, hsa-miR-6852-5p,
hsa-miR-4309, hsa-miR-6741-3p, hsa-miR-4477a, hsa-miR-6744-3p, hsa-let-7f-1-3p, hsa-miR-6826-3p, hsa-miR-320b, hsa-miR-4726-5p, hsa-miR-5004-5p, hsa-miR-3926, hsa-miR-6742-3p, hsa-miR-296-3p, hsa-miR-6514-5p, hsa-miR-4699-3p, hsa-miR-6825-5p, hsa-miR-548c-5p, hsa-miR-891a-3p, hsa-miR-4649-3p, hsa-let-7c-3p, hsa-miR-186-5p, hsa-miR-608, hsa-miR-103a-2-5p, hsa-miR-6791-3p, hsa-miR-6799-5p, hsa-miR-5001-3p,
hsa-miR-6875-3p, hsa-miR-301b-3p, hsa-miR-98-3p, hsa-miR-4722-5p, hsa-miR-6502-5p, hsa-miR-6732-5p, hsa-miR-373-5p, hsa-miR-4768-3p, hsa-miR-5700, hsa-miR-4763-3p, hsa-miR-6752-3p, hsa-miR-4329, hsa-miR-589-5p, hsa-miR-6127, hsa-miR-922, hsa-miR-1304-3p, hsa-miR-4460, hsa-miR-6817-3p, hsa-miR-450a-1-3p, hsa-miR-4659b-3p, hsa-miR-100-3p, hsa-miR-329-3p, hsa-miR-4768-5p, hsa-miR-222-5p, hsa-miR-548i,
hsa-miR-6801-5p, hsa-miR-548au-5p, hsa-miR-6783-5p, hsa-miR-4430, hsa-miR-6779-5p, hsa-miR-887-5p, hsa-miR-4727-5p, hsa-miR-4251, hsa-miR-7111-5p, hsa-miR-6893-5p, hsa-miR-5011-5p, hsa-miR-199a-5p, hsa-miR-383-3p, hsa-miR-769-3p, hsa-miR-6829-3p, hsa-miR-1343-3p, hsa-miR-6849-3p, hsa-miR-6745, hsa-miR-4642, hsa-miR-548ao-5p, hsa-miR-484, hsa-miR-132-3p, hsa-miR-136-5p, hsa-miR-214-3p, hsa-miR-145-5p,
hsa-miR-149-3p, hsa-miR-6778-3p, hsa-miR-3152-5p, hsa-miR-548a-5p, hsa-miR-199b-5p, hsa-miR-1273h-5p, hsa-miR-363-5p, hsa-miR-513c-3p, hsa-miR-1253, hsa-miR-143-3p, hsa-miR-320c, hsa-miR-4635, hsa-miR-376a-3p, hsa-miR-652-3p, hsa-miR-1296-5p, hsa-miR-4731-3p, hsa-miR-6788-5p, hsa-miR-1306-5p, hsa-miR-6133, hsa-miR-6868-3p, hsa-miR-6084, hsa-miR-580-3p, hsa-miR-5196-5p, hsa-miR-3175, hsa-miR-488-5p,
hsa-miR-6870-5p, hsa-miR-4330, hsa-miR-6794-5p, hsa-miR-4478, hsa-miR-4776-3p, hsa-miR-3155b, hsa-miR-548w, hsa-miR-562, hsa-miR-760, hsa-miR-3688-3p, hsa-miR-4757-5p, hsa-miR-10b-5p, hsa-miR-4502, hsa-miR-6499-3p, hsa-miR-6807-5p, hsa-miR-193a-3p, hsa-miR-1226-3p, hsa-miR-221-3p, hsa-miR-4708-5p, hsa-miR-92a-2-5p, hsa-miR-3929, hsa-miR-4433a-5p, hsa-miR-548o-5p, hsa-miR-5586-3p, hsa-miR-508-5p,
hsa-miR-3921, hsa-miR-3689c, hsa-miR-2114-5p, hsa-miR-6128, hsa-miR-548ar-5p, hsa-miR-4468, hsa-let-7e-5p, hsa-miR-6077, hsa-miR-519a-3p, hsa-miR-548bb-5p, hsa-miR-5580-3p, hsa-miR-4285, hsa-miR-372-3p, hsa-miR-6891-5p, hsa-miR-4705, hsa-miR-548ae-5p, hsa-miR-3663-5p, hsa-miR-6129, hsa-miR-8054, hsa-miR-642a-5p, hsa-miR-4696, hsa-miR-451b, hsa-miR-6796-3p, hsa-miR-659-3p, hsa-miR-4802-3p,
hsa-miR-3183, hsa-miR-548h-5p, hsa-miR-2392, hsa-miR-206, hsa-miR-378a-5p, hsa-let-7g-3p, hsa-miR-143-5p, hsa-miR-1180-3p, hsa-miR-6851-5p, hsa-miR-4524a-3p, hsa-miR-4728-5p, hsa-miR-4746-3p, hsa-miR-148b-3p, hsa-miR-1255b-2-3p, hsa-miR-8485, hsa-miR-6836-3p, hsa-miR-187-3p, hsa-miR-4725-3p, hsa-miR-766-3p, hsa-miR-571, hsa-miR-496, hsa-miR-3120-3p, hsa-miR-3187-3p, hsa-miR-6736-5p, hsa-miR-6780b-5p,
hsa-miR-328-3p, hsa-miR-433-3p, hsa-miR-3198, hsa-miR-590-3p, hsa-miR-3914, hsa-miR-3941, hsa-miR-6878-5p, hsa-miR-1207-5p, hsa-miR-4640-5p, hsa-miR-5590-5p, hsa-miR-26b-5p, hsa-miR-7151-3p, hsa-miR-21-5p, hsa-miR-4791, hsa-miR-106b-3p, hsa-miR-149-5p, hsa-miR-372-5p, hsa-miR-6722-3p, hsa-miR-890, hsa-miR-6783-3p, hsa-miR-661, hsa-miR-6780a-5p, hsa-miR-6755-5p, hsa-miR-4432, hsa-miR-4723-5p,
hsa-miR-634, hsa-miR-3935, hsa-miR-4774-5p, hsa-miR-302c-3p, hsa-miR-577, hsa-miR-548k, hsa-miR-1247-3p, hsa-miR-3688-5p, hsa-miR-4659a-5p, hsa-miR-4691-5p, hsa-miR-744-5p, hsa-miR-410-5p

microRNA set: mitochondrial respiratory chain complex I assembly (GO:0032981)
